microRNA set: ONECUT2
Species: Homo sapiens
Database: miEAA, miRTarBase mature

microRNAs (26):
- hsa-let-7a-5p
- hsa-let-7b-5p
- hsa-let-7c-5p
- hsa-let-7d-5p
- hsa-let-7e-5p
- hsa-let-7f-5p
- hsa-let-7g-5p
- hsa-let-7i-5p
- hsa-miR-10a-3p
- hsa-miR-16-5p
- hsa-miR-1972
- hsa-miR-202-3p
- hsa-miR-3200-5p
- hsa-miR-330-3p
- hsa-miR-4251
- hsa-miR-429
- hsa-miR-4329
- hsa-miR-4458
- hsa-miR-4500
- hsa-miR-4796-5p
- hsa-miR-4798-5p
- hsa-miR-539-5p
- hsa-miR-5701
- hsa-miR-6761-5p
- hsa-miR-9-5p
- hsa-miR-98-5p
